# IGF2-AS

Organism: Homo sapiens
Source: Enrichr library lncHUB lncRNA Co-Expression
Set type: genes whose expression correlates most with the named gene across public RNA-seq samples
Resource: https://amp.pharm.mssm.edu/lnchub/

Genes (100):
CHRNA3 GCH1 VWA5B2 KLHDC8B MAGEL2 SLC29A4 RAPSN SOBP RIMBP2 COX4I2 TMEM198 PHOX2B TLX2 PTPRN QDPR SHF SYT4 TERF2IP APLP1 IGF2 FAIM2 ZCCHC3 KCNK9 FOXO6 LRP3
AMPD2 CDK5R2 CDH22 RHBDD2 RGS4 CHRNB4 MYMK AKAIN1 SCG2 CHRND FAM171A2 VPS33A SAMD11 NT5DC2 TTC8 KCNG4 NSMCE3 TH CYB561 KCNH2 SYP PRCD BSCL2 MYOG TCEAL7
HAND2 HNRNPUL2-BSCL2 EGFLAM PRKACA PITX3 CHGB HAND1 MAMSTR FAM162B TMEM179 EEF1A2 RALYL FAM163B PRLHR UNC5A SYT5 NDN CHGA MYOD1 FAM163A DUSP26 BEX1 L1CAM BEGAIN SCG5
DIABLO INS-IGF2 SEZ6L2 FNDC5 SLC35D3 DGKK SLC18A1 DDC MAB21L1 DLK1 MARCHF11 PCBP3 CCDC184 PHOX2A FBXO10 NEUROD4 TSTD2 DRD2 SLC18A2 CFAP20 PLD3 DBH MYL11 CELF3 TMOD1
